Organism: Homo sapiens
Source: Enrichr library Rare Diseases AutoRIF Gene Lists
Set type: genes associated with a disease
Resource: https://amp.pharm.mssm.edu/geneshot/

Genes (52):
KRT1, MYC, HNF1A, PLN, MSH2, MIB1, INA, MKI67, CD68, SACS, CTNNB1, FAH, CALB2, BAD, OCM, TARS1, ITCH, PCNA, CASP3, MLH1, RAN, KRT5, FGFR3, GAN, NODAL,
SOX9, HPD, CD1A, MSH6, CHIA, PTCH1, LUM, CA9, DDT, TCF7, CD34, NGFR, APC, GATA3, C3, PMS2, LAT, POLI, CEACAM5, FGFR2, BRAF, KRT10, SCD, PTEN, MLANA,
SOX10, SLA

Gene list: Acanthoma
